Fas signaling pathway
Danio rerio, Gene Ontology annotations

The series of molecular signals initiated by the binding of a ligand to a Fas receptor on the surface of the cell, and ending with the regulation of a downstream cellular process, e.g. transcription. Fas is a death domain-containing member of the tumor necrosis factor receptor (TNFR) superfamily.

Identifier: GO:0036337
Synonyms: Apo-1 signaling pathway; CD95 signaling pathway; Fas receptor signaling pathway; FasR signaling pathway
Parent terms: is a cell surface receptor signaling pathway
Aspect: biological process
Evidence codes: IBA biological aspect of ancestor

Genes annotated directly (1):
- casp8ap2 (caspase 8 associated protein 2): involved in, IBA
